Phenotype: decreased thiamine diphosphokinase activity
Species: Schizosaccharomyces pombe
Database: PomBase single-locus phenotype annotations
Description: A molecular function phenotype in which the observed rate of thiamine diphosphokinase activity is decreased.
Identifier: FYPO:0001040
Synonyms: reduced thiamine diphosphokinase activity
Parent terms: is a decreased catalytic activity; is a abnormal thiamine diphosphokinase activity

Genes whose perturbation gives this phenotype (1):
- tnr3 (thiamine diphosphokinase Tnr3/ Nudix hydrolase fusion protein): tnr3-10 (unknown, Enzyme assay data) PMID:7499352; tnr3-1 (unknown, Enzyme assay data) PMID:7499352; tnr3-5 (unknown, Enzyme assay data) PMID:7499352
